NKX2-4 (NK2 homeobox 4)
Homo sapiens, ChEA3 tissue library, circulatory

Content: genes co-expressed with the factor in samples of this tissue

Co-expressed genes (300):
HSD3BP1, RP11-98F19.1, AC009518.3, RP11-3L10.2, MTND6P24, OR7A10, POTED, AC005255.6, SUN5, RP11-54P19.1, RP11-107C10.1, MTCO1P47, HBM, RPL36P20, RP11-589C21.2, OR51R1P, PABPC1L2B, RP11-338O1.3, THEMIS3P, OR52E8, RAX, RPL7P35, AC002314.4, CTC-280C13.1, BX842568.1,
OR52R1, LLNLF-136C3.1, AQP7P3, RP11-408A13.2, PTCD2P1, RP11-546B8.6, MARK2P5, RP11-583F24.7, UBTFL6, CTD-2195M15.1, RP11-451O18.1, TMIGD1, PGBD4P4, CENPVL1, RP11-141O19.1, OR10W1, TSPY11P, MTND1P22, SPATA31D4, SSU72P6, SOHLH1, SLC17A2, RP11-50B3.1, MZT1P2, RP11-530N7.2,
RP11-308N19.5, KRTAP19-5, RP11-107C16.2, BOLA3P4, OR13C5, NDUFS5P2, OR4D1, RP11-718L23.1, AC063976.2, CYP2T3P, IFNA12P, SIGLEC31P, OR7C2, CACNG5, GOLT1A, LLNLR-304A6.2, HEPN1, RP1-139D8.6, RP11-411B10.5, FUT7, CH507-9B2.2, TEX28, RP11-684B2.3, CIB4, CEACAMP1,
CARD18, OR5B12, BANF1P4, OLIG2, FNDC3CP, GSTM2P1, DCLRE1CP1, BSNDP3, PRAC1, RP11-203P23.2, FOXO1B, CSN3, ACTRT1, PPP2R2DP1, UNC93B2, FAM81B, IFNL4, IFNA21, OR7E115P, RP11-112L18.1, SMTNL1, DRC11L, ACSM4, SLC8A2, MYO5BP3,
HSD17B3, GAB4, CTC-344H19.6, RPS4XP9, RP11-466G12.3, RP1-102E24.6, ACHE, OR6M1, RP11-126O22.1, HTR2C, LRRC3C, RP11-66N11.6, TRIM77, RRH, TEKT5, OR10J3, IFIT1, KPLCE, CTC-260E6.9, NEPNP, RP11-281O15.2, SSX13P, LDC1P, RP11-29H23.6, RP11-686D22.2,
IFIT5, MTND1P2, CTC-224D3.1, OR7E26P, ETV7, ACR, CMPK2, DUXAP1, PTCD2P2, OR1E1, RP11-331H2.4, SYT9, CCNB3, CALCA, LPA, IFI6, DNM1P17, HELZ2, POU4F3, MIA-RAB4B, RSAD2, RP11-195E2.1, LRRC4B, GDF15, KCNG3,
USP18, CPLX3, RP11-232L2.1, CCDC70, DMRTC2, PRSS51, RP11-2C24.5, IFIT3, OR5S1P, IRF7, RP11-11A9.1, ISG15, CTRB1, IFITM1, RPL12P36, GAST, IL13RA2, VN1R110P, SNX18P26, CPO, UBE2Q2P12, RIGI, IFIT2, MX2, MC5R,
AC008171.1, MX1, OR2K2, KRT19P4, PNPT1, FNDC8, ZNF697, NDUFA5P8, RP11-667M19.1, DGAT2L7P, UNC93B1, PNMA6A, ZNFX1, GABRA6, CTC-370J7.1, HERC5, LINC01556, RP11-55J15.2, PALM2AKAP2, ADAM5, IFIH1, SLC34A1, ANO7L1, OAS2, AC015922.5,
RP11-1348G14.6, RP11-440D17.5, PARP10, FUCA1P1, DHX58, GOLGA6B, EFCAB8, INSYN2B, TDRD7, SLC25A28, BPIFB9P, OAS1, CTD-2200P10.1, RP11-1281K21.1, UQCRC2P1, OR6M2P, AP000593.6, RP11-4K3__A.3, RTP4, VDAC2P1, SP110, HPSE, AC006116.22, TYW1, SYT6,
TRIM14, NPM1P52, GPR4, PLD6, OASL, GOLGA8T, RP11-2G17.1, HMOX1, RP11-241F15.7, TMEM62, NDUFA3P3, ZNF783, EPSTI1, RP11-362M19.1, DDX60L, SHFL, VN1R82P, AC008522.1, H2AC9P, RP5-1061H20.3, RNF133, OR7M1P, CTBP2P6, RP5-1003J2.4, FAM86B2,
EVC2, TEKT1, SRD5A3P1, LORICRIN, USP41P, MARK3P3, USP36, RP11-442P12.2, SLC15A3, DUX4L46, CACNA1B, TSBP1, UGT3A2, NHLH1, XXBAC-BPG32J3.20, MRPL22P1, SQSTM1, ATP1B1, FBXO6, ANKRD63, FOSL1, ATP2B3, MTAPP2, CICP20, RP11-478B9.3,
RP11-432L12.1, OAS3, CROCCP4, SLC5A11, DUSP5, HPS1, DRD5P1, BRAP, RP11-511I11.1, SMTN, PXT1, CYP21A1P, FBXO39, RP11-480D4.4, SP140L, OR10J1, OSGIN1, CDC42EP1, TADA2B, RP3-509I19.6, NPBWR1, NR0B1, RIPOR1, RP4-713B5.2, PPP1R18
